# Human rhinovirus A51 3D

Organism: Homo sapiens
Source: Enrichr library Virus-Host PPI P-HIPSTer 2020
Set type: human proteins that interact, or are predicted to interact, with a virus or viral protein
Resource: http://phipster.org/

Genes (17):
YWHAZ, CUL1, HBZ, CDK2, SUMO2, GRB2, FKBP4, AQP2, PSME2, H4C1, SKP1, CUL3, TP53, APP, HBM, UBC, STAT3
